Relations of Homo sapiens DPF3 in MSigDB transcription factor motif sets, through Pathway Commons

DPF3 has its expression controlled by CDX2; CEBPD; E4F1; ESRRA; GATA2; GFI1; GTF2A1; GTF2A2; HNF4A; IL10; KAT2B; LEF1; MEIS1; MYOD1; MYOG; NHLH1; NR2F2; NR3C1; PAX2; PDX1; PITX2; POU2F1; SP1; TCF3; TFAP2A.
DPF3 has its expression controlled by TFAP2C; TGIF1.